# embryo implantation

Organism: Canis lupus familiaris
Source: Gene Ontology annotations
Aspect: biological process
Evidence codes: IEA electronic annotation

Attachment of the blastocyst to the uterine lining.

Genes annotated directly (3):
- FUT7 (fucosyltransferase 7): involved in, IEA
- PCSK5 (proprotein convertase subtilisin/kexin type 5): involved in, IEA
- TPPP3 (tubulin polymerization promoting protein family member 3): involved in, IEA

Further genes annotated to more specific terms (1):
- MMP2 (matrix metallopeptidase 2)

Identifier: GO:0007566
Synonyms: blastocyst implantation
Parent terms: is a reproductive process; part of multicellular organism development; part of female pregnancy
Child terms with annotated genes: trophoblast cell migration (1)
